LINC02639
Homo sapiens, Enrichr library lncHUB lncRNA Co-Expression

Set type: genes whose expression correlates most with the named gene across public RNA-seq samples
Resource: https://amp.pharm.mssm.edu/lnchub/

Genes (100):
- ANKRD2 (ankyrin repeat domain 2)
- ASB18 (ankyrin repeat and SOCS box containing 18)
- ATE1 (arginyltransferase 1)
- BICC1 (BicC family RNA binding protein 1)
- C10orf67 (chromosome 10 open reading frame 67)
- CATSPER4 (cation channel sperm associated 4)
- CAVIN3 (caveolae associated protein 3)
- CBLL2 (Cbl proto-oncogene like 2)
- CCDC198 (coiled-coil domain containing 198)
- CDR2 (cerebellar degeneration related protein 2)
- CLIC4 (CLIC family member 4)
- CLTRN (collectrin, amino acid transport regulator)
- CMTM3 (CKLF like MARVEL transmembrane domain containing 3)
- CREB5 (cAMP responsive element binding protein 5)
- CRPPA (CDP-L-ribitol pyrophosphorylase A)
- CRX (cone-rod homeobox)
- CST8 (cystatin 8)
- CYLC2 (cylicin 2)
- CYREN (cell cycle regulator of NHEJ)
- DAB2 (DAB adaptor protein 2)
- DAOA (D-amino acid oxidase activator)
- DEFB105A (defensin beta 105A)
- DEFB118 (defensin beta 118)
- DEPDC4 (DEP domain containing 4)
- DKKL1 (dickkopf like acrosomal protein 1)
- DYNC2LI1 (dynein cytoplasmic 2 light intermediate chain 1)
- FAM221B (family with sequence similarity 221 member B)
- GALNT11 (polypeptide N-acetylgalactosaminyltransferase 11)
- GJD4 (gap junction protein delta 4)
- GLIS2 (GLIS family zinc finger 2)
- GLT6D1 (glycosyltransferase 6 domain containing 1)
- GOLGA6A (golgin A6 family member A)
- GOLGA6B (golgin A6 family member B)
- GOLGA6C (golgin A6 family member C)
- GOLGA6D (golgin A6 family member D)
- GOLGA8F (golgin A8 family member F)
- GOLGA8G (golgin A8 family member G)
- HCFC1R1 (host cell factor C1 regulator 1)
- HNF1B (HNF1 homeobox B)
- HOGA1 (4-hydroxy-2-oxoglutarate aldolase 1)
- HOXA3 (homeobox A3)
- HSD3B7 (hydroxy-delta-5-steroid dehydrogenase, 3 beta- and steroid delta-isomerase 7)
- ITGB8 (integrin subunit beta 8)
- KIR3DX1 (killer cell immunoglobulin like receptor, three Ig domains X1 (pseudogene))
- LACTBL1 (lactamase beta like 1)
- LAMB1 (laminin subunit beta 1)
- LYG1 (lysozyme g1)
- LYPD4 (LY6/PLAUR domain containing 4)
- MMP14 (matrix metallopeptidase 14)
- MVP (major vault protein)
- MXRA8 (matrix remodeling associated 8)
- NFILZ (NFIL3 like basic leucine zipper)
- NIT2 (nitrilase family member 2)
- NNMT (nicotinamide N-methyltransferase)
- NSMCE4A (NSE4A component of SMC5/6 complex)
- NTMT2 (N-terminal Xaa-Pro-Lys N-methyltransferase 2)
- OR10K1 (olfactory receptor family 10 subfamily K member 1)
- OR11G2 (olfactory receptor family 11 subfamily G member 2)
- OR2B3 (olfactory receptor family 2 subfamily B member 3)
- OR4K2 (olfactory receptor family 4 subfamily K member 2)
- OR5A1 (olfactory receptor family 5 subfamily A member 1)
- OR5AP2 (olfactory receptor family 5 subfamily AP member 2)
- OR5W2 (olfactory receptor family 5 subfamily W member 2)
- OR6C65 (olfactory receptor family 6 subfamily C member 65)
- OR6S1 (olfactory receptor family 6 subfamily S member 1)
- OR9Q1 (olfactory receptor family 9 subfamily Q member 1)
- PCDHB1 (protocadherin beta 1)
- PDF (peptide deformylase, mitochondrial)
- PDZK1IP1 (PDZK1 interacting protein 1)
- PKD2 (polycystin 2, transient receptor potential cation channel)
- PLA2G15 (phospholipase A2 group XV)
- POGLUT2 (protein O-glucosyltransferase 2)
- PPEF2 (protein phosphatase with EF-hand domain 2)
- PROP1 (PROP paired-like homeobox 1)
- PRSS37 (serine protease 37)
- PSG2 (pregnancy specific beta-1-glycoprotein 2)
- RCN3 (reticulocalbin 3)
- RHOBTB1 (Rho related BTB domain containing 1)
- SEC14L3 (SEC14 like lipid binding 3)
- SHOX (SHOX homeobox)
- SLC19A4P (solute carrier family 19 member 4, pseudogene)
- SLC2A9 (solute carrier family 2 member 9)
- SLC35G3 (solute carrier family 35 member G3)
- SLC35G4 (solute carrier family 35 member G4)
- SLC35G5 (solute carrier family 35 member G5)
- SLC39A13 (solute carrier family 39 member 13)
- SPATA3 (spermatogenesis associated 3)
- SPATA4 (spermatogenesis associated 4)
- SPATS2L (spermatogenesis associated serine rich 2 like)
- SULT1C4 (sulfotransferase family 1C member 4)
- TAAR5 (trace amine associated receptor 5)
- TEX54 (testis expressed 54)
- TIMP2 (TIMP metallopeptidase inhibitor 2)
- TMEM140 (transmembrane protein 140)
- TMEM225 (transmembrane protein 225)
- TMEM271 (transmembrane protein 271)
- TMEM43 (transmembrane protein 43)
- TNFRSF12A (TNF receptor superfamily member 12A)
- TPK1 (thiamin pyrophosphokinase 1)
- TRIM75 (tripartite motif containing 75)
